Disease: Aortic aneurysm and dissection
Species: Homo sapiens
Database: DisGeNET, all sources
UMLS: C1812607
Class: Disease or Syndrome

Score below 0.1, mostly text-mined (14):
FBN1, ACTB, AGT, EGF, HES1, LOX, SMAD4, MMP12, MYLK, TGFB3, TGFBR2, ADAMTS4, ADAMTS3, MIR21
